# nucleoside monophosphate kinase activity

Organism: Homo sapiens
Source: Harmonizome dataset GO Molecular Function Annotations 2023
Set type: molecular function
Association: gene-molecular function associations from curated gene annotations
Measurement: association by literature curation

Catalysis of the reaction: ATP + nucleoside phosphate = ADP + nucleoside diphosphate. (Gene Ontology, GO_0050145)

Genes (19):
- AK1 (adenylate kinase 1)
- AK2 (adenylate kinase 2)
- AK4 (adenylate kinase 4)
- AK5 (adenylate kinase 5)
- AK7 (adenylate kinase 7)
- AK8 (adenylate kinase 8)
- AK9 (adenylate kinase 9)
- CARD11 (caspase recruitment domain family member 11)
- CASK (calcium/calmodulin dependent serine protein kinase)
- CMPK1 (cytidine/uridine monophosphate kinase 1)
- CMPK2 (cytidine/uridine monophosphate kinase 2)
- DLG1 (discs large MAGUK scaffold protein 1)
- DLG2 (discs large MAGUK scaffold protein 2)
- DTYMK (deoxythymidylate kinase)
- GUK1 (guanylate kinase 1)
- LRGUK (leucine rich repeats and guanylate kinase domain containing)
- MAGI3 (membrane associated guanylate kinase, WW and PDZ domain containing 3)
- MPP1 (MAGUK p55 scaffold protein 1)
- TJP2 (tight junction protein 2)

Link: http://amigo.geneontology.org/amigo/term/GO:0050145
